# phospholipid catabolic process

Organism: Drosophila melanogaster
Source: Gene Ontology annotations
Aspect: biological process
Evidence codes: IBA biological aspect of ancestor; IEA electronic annotation; ISS sequence or structural similarity

The chemical reactions and pathways resulting in the breakdown of phospholipids, any lipid containing phosphoric acid as a mono- or diester.

Genes annotated directly (3):
- lama (lamina ancestor): involved in, ISS PMID:15193148
- Pld (Phospholipase D): involved in, IBA
- sl (small wing): involved in, IEA

Further genes annotated to more specific terms (11):
CG11619 CG1309 CG15111 CG15533 CG15534 CG18135 CG2818 CG3376 CG3942 CG6962 CG9394

Identifier: GO:0009395
Synonyms: phospholipid breakdown; phospholipid catabolism; phospholipid degradation
Parent terms: is a phospholipid metabolic process; is a lipid catabolic process; is a organophosphate catabolic process
Child terms with annotated genes: sphingomyelin catabolic process (4); glycerophospholipid catabolic process (8)
